Organism: Schizosaccharomyces pombe
Source: PomBase single-locus phenotype annotations

Genes whose perturbation gives this phenotype (121):
- alp13 (Clr6 histone deacetylase complex, chromodomain subunit Alp13/Eaf3): alp13delta (deletion, cell growth assay) PMID:17450151
- ast1 (XP-G family protein ast1): ast1delta (deletion, cell growth assay) PMID:23211746
- bdf1 (Swr1 complex bromodomain subunit Bdf1): bdf1delta (deletion, cell growth assay) PMID:22095079
- brl1 (histone H2B-K119 ubiquitin ligase complex (HULC) subunit, ubiquitin-protein ligase E3 Brl1): brl1delta (deletion, cell growth assay) PMID:35908934
- brl2 (histone H2B-K119 ubiquitin ligase complex (HULC) subunit, ubiquitin-protein ligase E3 Brl2): brl2delta (deletion, cell growth assay) PMID:35908934
- cce1 (cruciform cutting endonuclease Cce1): cce1delta (deletion, cell growth assay) PMID:10954073
- cdc1 (DNA-directed DNA polymerase delta subunit Cdc1): cdc1-P13 (amino_acid_mutation, Not assayed or wild type, cell growth assay) PMID:8887553
- cdc2 (cyclin-dependent protein kinase Cdk1/Cdc2): cdc2-1w (amino_acid_mutation, Not assayed or wild type, cell growth assay) PMID:26131711
- cdc20 (DNA polymerase epsilon catalytic subunit Cdc20): cdc20-D276A,E278A (amino_acid_mutation, Not assayed or wild type, cell growth assay) PMID:34228709
- cdc27 (DNA polymerase delta subunit Cdc27): cdc27(1-362) (partial_amino_acid_deletion, Overexpression, cell growth assay) PMID:10698951; cdc27-P11 (amino_acid_mutation, Not assayed or wild type, cell growth assay) PMID:8887553; cdc27-FF368AA (amino_acid_mutation, Overexpression, cell growth assay) PMID:10698951
- cdm1 (DNA polymerase delta subunit Cdm1): cdm1delta (deletion, cell growth assay) PMID:9799358
- cds1 (replication checkpoint kinase cds1): cds1delta (deletion, cell growth assay) PMID:17189249; cds1delta (deletion, cell growth assay) PMID:15367656; cds1delta (deletion, cell growth assay) PMID:18769921
- chk1 (protein kinase Chk1): chk1-2 (amino_acid_mutation, Not assayed or wild type, cell growth assay) PMID:9135148; chk1+ (wild_type, Overexpression, cell growth assay) PMID:14739927; chk1-T323A (amino_acid_mutation, Not assayed or wild type, cell growth assay) PMID:11553781; 5 more
- chl1 (ATP-dependent DNA helicase Chl1): chl1delta (deletion, cell growth assay) PMID:18045993
- cph1 (Clr6 histone deacetylase-associated PHD protein-1 Cph1): cph1delta (deletion, cell growth assay) PMID:17450151
- crb2 (DNA repair protein): crb2-BRCT (partial_amino_acid_deletion, Overexpression, cell growth assay) PMID:14739927; crb2(BRCT-778,S666A) (amino_acid_deletion_and_mutation, Overexpression, cell growth assay) PMID:14739927; crb2-V188P (amino_acid_mutation, Not assayed or wild type, cell growth assay) PMID:24074952; 2 more
- csi1 (protein Csi1): csi1delta (deletion, cell growth assay) PMID:25795664
- csn5 (COP9/signalosome complex protease subunit Csn5): csn5delta (deletion, cell growth assay) PMID:25795664
- ctf18 (Ctf18 RFC-like complex subunit Ctf18): ctf18delta (deletion, cell growth assay) PMID:18045993
- ctp1 (CtIP family endonuclease): ctp1-R273A (amino_acid_mutation, Not assayed or wild type, cell growth assay) PMID:25580577; ctp1-SP1/SP2 (amino_acid_mutation, Not assayed or wild type, cell growth assay) PMID:18378696; ctp1-SQ/TQ (amino_acid_mutation, Not assayed or wild type, cell growth assay) PMID:18378696; 3 more
- dna2 (DNA replication endonuclease-helicase Dna2): dna2-C1 (amino_acid_mutation, Not assayed or wild type, cell growth assay) PMID:10880469; dna2-C2 (amino_acid_mutation, Not assayed or wild type, cell growth assay) PMID:10880469
- dsk1 (SR protein-specific kinase Dsk1): dsk1delta (deletion, cell growth assay) PMID:39789818
- eaf1 (RNA polymerase II transcription elongation factor Eaf1): eaf1(158-251) (partial_amino_acid_deletion, Not assayed or wild type, cell growth assay) PMID:29032152
- elg1 (DNA replication factor C complex subunit Elg1): elg1delta (deletion, cell growth assay) PMID:16040599
- ell1 (RNA polymerase II transcription elongation factor Ell1): ell1-1-353 (partial_amino_acid_deletion, Not assayed or wild type, cell growth assay) PMID:29043956
- eso1 (mitotic cohesin N-acetyltransferase/DNA polymerase eta Eso1 fusion protein): eso1deltaN597 (partial_amino_acid_deletion, Not assayed or wild type, cell growth assay) PMID:10779336
- exo1 (exonuclease I Exo1): exo1delta (deletion, cell growth assay) PMID:18854158; exo1delta (deletion, cell growth assay) PMID:25965521; exo1delta (deletion, cell growth assay) PMID:23080121
- exo2 (exonuclease II Exo2): exo2delta (deletion, cell growth assay) PMID:8781170
- fan1 (fanconi-associated nuclease 1): fan1delta (deletion, cell growth assay) PMID:24192486
- fml2 (ATP-dependent 3'-5'-directionality DNA helicase fml2): fml2delta (deletion, cell growth assay) PMID:32541066
- grt1 (transcription factor Grt1): grt1delta (deletion, cell growth assay) PMID:11058086
- gsk3 (serine/threonine protein kinase Gsk3): gsk3delta (deletion, cell growth assay) PMID:8524294
- hhp1 (serine/threonine protein kinase (CK1 family) Hhp1): hhp1::ura4+(nt544) (disruption, Null, cell growth assay) PMID:8026462
- hhp2 (serine/threonine protein kinase (CK1 family) Hhp2): hhp2::m-TN3-LEU2 (disruption, Null, cell growth assay) PMID:8026462
- hob3 (BAR adaptor protein Hob3): hob3delta (deletion, cell growth assay) PMID:12569356
- hst2 (histone deacetylase, Sirtuin family, NAD-dependent Hst2): hst2delta (deletion, cell growth assay) PMID:17446861
- htb1 (histone H2B Htb1): htb1-F69L (amino_acid_mutation, Not assayed or wild type, cell growth assay) PMID:38718864; htb1-G103W (amino_acid_mutation, Not assayed or wild type, cell growth assay) PMID:38718864; htb1-P102I (amino_acid_mutation, Not assayed or wild type, cell growth assay) PMID:40402811; 12 more
- lig4 (DNA repair ligase Lig4): lig4delta (deletion, cell growth assay) PMID:25965521
- liz1 (plasma membrane pantothenate transmembrane transporter Liz1): liz1- (unknown, Not assayed or wild type, microscopy) PMID:9950674
- mad2 (mitotic spindle checkpoint protein Mad2): mad2delta (deletion, cell growth assay) PMID:15347659
- mcs6 (transcription factor TFIIH associated cyclin-dependent protein kinase Mcs6): mcs6-S165A (amino_acid_mutation, Not assayed or wild type, cell growth assay) PMID:18231579
- mdb1 (BRCT domain protein Mdb1): mdb1delta (deletion, cell growth assay) PMID:24806815
- mre11 (Mre11 nuclease): mre11-L154D (amino_acid_mutation, Not assayed or wild type, cell growth assay) PMID:18854158; mre11-N122S (amino_acid_mutation, Knockdown, cell growth assay) PMID:19211838; mre11-W215C (amino_acid_mutation, Knockdown, cell growth assay) PMID:19211838; 3 more
- msh2 (DNA mismatch repair protein): msh2delta (deletion, cell growth assay) PMID:25795664
- mto1 (gamma tubulin complex linker Mto1): mto1delta (deletion, cell growth assay) PMID:31483748
- mus7 (DNA repair protein Mus7/Mms22): mus7delta (deletion, cell growth assay) PMID:17307401
- myh1 (DNA adenine glycosylase Myh1): myh1delta (deletion, cell growth assay) PMID:18675827; myh1delta (deletion, cell growth assay) PMID:11683277
- nbs1 (Mre11 complex BRCT domain subunit Nbs1): nbs1-K522A (amino_acid_mutation, Not assayed or wild type, cell growth assay) PMID:23080121; nbs1-K45A (amino_acid_mutation, Not assayed or wild type, cell growth assay) PMID:19804756; nbs1-K76A (amino_acid_mutation, Not assayed or wild type, cell growth assay) PMID:19804756; 2 more
- nht1 (Ino80 complex HMG box subunit Nht1): nht1delta (deletion, cell growth assay) PMID:19933844
- nts1 (protein Nts1): nts1delta (deletion, cell growth assay) PMID:25002536
- nup131 (nucleoporin, WD repeat Nup131): nup131delta (deletion, cell growth assay) PMID:33159083
- nup132 (nucleoporin, WD repeat Nup132): nup132delta (deletion, cell growth assay) PMID:33159083
- pap1 (DNA-binding transcription factor, oxidative stress-responsive Pap1/Caf3): pap1delta (deletion, cell growth assay) PMID:14758541
- pcf1 (histone H3-H4 chaperone, CAF assembly factor (CAF-1) complex subunit A Pcf1): pcf1delta (deletion, cell growth assay) PMID:18761674
- pcn1 (DNA polymerase delta processivity factor): pcn1-1 (amino_acid_mutation, Not assayed or wild type, cell growth assay) PMID:8663159; pcn1-1 (amino_acid_mutation, Not assayed or wild type, cell growth assay) PMID:9563836; pcn1-13 (amino_acid_mutation, Not assayed or wild type, cell growth assay) PMID:9563836; 23 more
- pdp1 (PWWP domain protein Pdp1): pdp1-F94A (amino_acid_mutation, Endogenous, cell growth assay) PMID:19250904; pdp1-K104D,R105D (amino_acid_mutation, Not assayed or wild type, cell growth assay) PMID:22150589; pdp1-W66A (amino_acid_mutation, Endogenous, cell growth assay) PMID:19250904; 2 more
- pka1 (cAMP-dependent protein kinase catalytic subunit Pka1): pka1-sam7 (amino_acid_mutation, Not assayed or wild type, cell growth assay) PMID:19584544; pka1-sam6 (partial_amino_acid_deletion, Not assayed or wild type, cell growth assay) PMID:19584544; pka1-G359D (amino_acid_mutation, Not assayed or wild type, cell growth assay) PMID:19584544; 1 more
- pku70 (Ku domain protein Pku70): pku70delta (deletion, cell growth assay) PMID:25965521
- pku80 (Ku domain protein Pku80): pku80delta (deletion, cell growth assay) PMID:18854158; pku80delta (deletion, cell growth assay) PMID:25965521; pku80delta (deletion, cell growth assay) PMID:23080121
- pmt3 (small ubiquitin-like modifier pmt3): pmt3-KallR (amino_acid_mutation, Not assayed or wild type, cell growth assay) PMID:41330900
- png2 (chromatin modification family protein Png2): png2delta (deletion, cell growth assay) PMID:17450151
- pnk1 (DNA kinase/phosphatase Pnk1): pnk1delta (deletion, cell growth assay) PMID:25795664
- pnu1 (endodeoxyribonuclease Pnu1): end1-458 (unknown, Not assayed or wild type, cell growth assay) PMID:6090122; end1-379 (unknown, Not assayed or wild type, cell growth assay) PMID:6090122
- pol1 (DNA-directed DNA polymerase alpha catalytic subunit POL1): pol1-ts16 (nucleotide_mutation, Not assayed or wild type, cell growth assay) PMID:9693370; pol1-ts11 (amino_acid_mutation, Not assayed or wild type, cell growth assay) PMID:9693370
- prr1 (stress-responsive DNA-binding transcription factor Prr1): prr1delta (deletion, cell growth assay) PMID:10348908
- pso2 (DNA 5' exonuclease): pso2delta (deletion, cell growth assay) PMID:24192486
- pst2 (Clr6 histone deacetylase complex subunit Pst2): pst2delta (deletion, cell growth assay) PMID:17450151
- pxd1 (protein Pdx1): pxd1delta (deletion, cell growth assay) PMID:25203555
- rad15 (transcription factor TFIIH complex subunit Rad15): rad15-P (amino_acid_mutation, Not assayed or wild type, cell growth assay) PMID:9658208
- rad17 (RFC-like checkpoint protein Rad17): rad17-d14 (amino_acid_mutation, Not assayed or wild type, cell growth assay) PMID:10683155
- rad2 (FEN-1 endonuclease Rad2): rad2-44 (unknown, Not assayed or wild type, cell growth assay) PMID:9658208
- rad21 (mitotic cohesin complex non-SMC subunit Rad21): rad21-45 (amino_acid_mutation, Not assayed or wild type, cell growth assay) PMID:166019
- rad25 (14-3-3 protein Rad25): rad25delta (deletion, cell growth assay) PMID:19584544
- rad26 (ATR checkpoint kinase regulatory subunit Rad26): rad26.a14 (amino_acid_insertion, Not assayed or wild type, cell growth assay) PMID:9154809; rad26-F18A,DEE15A,DEE24A (amino_acid_mutation, Not assayed or wild type, cell growth assay) PMID:41729970; rad26-delta30 (partial_amino_acid_deletion, Not assayed or wild type, cell growth assay) PMID:41729970; 1 more
- rad50 (DNA repair protein Rad50): rad50-K1187A (amino_acid_mutation, Not assayed or wild type, cell growth assay) PMID:21441914
- rad51 (RecA family recombinase RAD51): rad51delta (deletion, cell growth assay) PMID:19185548
- rad52 (DNA recombination mediator Rad52 (previously Rad22)): rad22-67 (unknown, Not assayed or wild type, cell growth assay) PMID:166019
- rad60 (DNA repair protein, SUMO-related Rad60): rad60-4 (unknown, Not assayed or wild type, cell growth assay) PMID:27398807
- raf1 (CLRC ubiquitin ligase complex WD repeat subunit Raf1/Dos1): raf1delta (deletion, cell growth assay) PMID:25795664
- rec10 (meiotic recombination protein Rec10): rec10-155::LEU2 (disruption, Not assayed or wild type, cell growth assay) PMID:7586030
- rec12 (DNA topoisomerase type II (DSB-forming) Rec12/Spo11): rec12delta (deletion, cell growth assay) PMID:8005432
- rec15 (meiotic recombination protein Rec15): rec15delta (deletion, cell growth assay) PMID:8559063
- rec6 (meiotic recombination protein Rec6): rec6delta (deletion, cell growth assay) PMID:8005432
- rhp16 (ATP-dependent helicase): rhp16delta (deletion, cell growth assay) PMID:8879272; rhp16delta (deletion, cell growth assay) PMID:10446227
- rhp7 (DNA repair protein): rad7-185 (unknown, Not assayed or wild type, cell growth assay) PMID:9658208; rhp7delta (deletion, cell growth assay) PMID:10446227
- rif1 (telomere length regulator Rif1): rif1delta (deletion, cell growth assay) PMID:22279046
- rpb9 (DNA-directed RNA polymerase II core subunit Rpb9): rpb9-1-74 (partial_amino_acid_deletion, Not assayed or wild type, cell growth assay) PMID:33775921
- rrp1 (ATP-dependent DNA helicase): rrp1delta (deletion, cell growth assay) PMID:19185548
- rrp2 (DNA translocase/ SUMO-targeted ubiquitin ligase E3): rrp2delta (deletion, cell growth assay) PMID:28552615; rrp2delta (deletion, cell growth assay) PMID:19185548
- rtf2 (DNA replication termination factor Rtf2): rtf2delta (deletion, cell growth assay) PMID:19416828; rtf2-1 (partial_amino_acid_deletion, Not assayed or wild type, cell growth assay) PMID:19416828
- rti1 (DNA repair and recombination protein): rti1delta (deletion, cell growth assay) PMID:11104907
- saw1 (DNA recombination protein Saw1): saw1delta (deletion, cell growth assay) PMID:25203555
- sde2 (splicing regulator Sde2): sde2delta (deletion, cell growth assay) PMID:25795664
- set1 (histone H3-K4 methyltransferase Set1): set1delta (deletion, cell growth assay) PMID:25795664; set1::Kan (disruption, Null, cell growth assay) PMID:12589755
- sgf11 (SAGA complex deubiquitinating submodule subunit Sgf11): sgf11-R85A (amino_acid_mutation, Not assayed or wild type, cell growth assay) PMID:38718864; sgf11-Q64* (partial_amino_acid_deletion, Not assayed or wild type, cell growth assay) PMID:38718864; sgf11delta (deletion, cell growth assay) PMID:38718864
- shf1 (histone H2B-K119 ubiquitin ligase complex (HULC) subunit Shf1): shf1delta (deletion, cell growth assay) PMID:35908934
- sir2 (histone deacetylase, Sirtuin family, NAD-dependent Sir2): sir2delta (deletion, cell growth assay) PMID:17446861
- slx1 (structure-specific endonuclease catalytic subunit Slx1): slx1delta (deletion, cell growth assay) PMID:14528010
- slx4 (structure-specific endonuclease subunit Slx4): slx4delta (deletion, cell growth assay) PMID:14528010
- smc5 (Smc5-6 complex SMC P-loop ATPase subunit Smc5): smc5-R587E,R619E (amino_acid_mutation, Not assayed or wild type, cell growth assay) PMID:28134253; smc5-W436A (amino_acid_mutation, Not assayed or wild type, cell growth assay) PMID:28134253
- smc6 (Smc5-6 complex SMC P-loop ATPase subunit Smc6): smc6-F528A (amino_acid_mutation, Not assayed or wild type, cell growth assay) PMID:28134253
- smp1 (protein Smp1): smp1delta (deletion, microscopy) PMID:30925937
- smp2 (protein smp2): smp2delta (deletion, microscopy) PMID:30925937
- smp4 (protein Smp4): smp4delta (deletion, microscopy) PMID:30925937
- snt1 (Set3 complex SANT/Myb domain subunit Snt1): snt1delta (deletion, cell growth assay) PMID:25795664
- SPOM_SPAC9.02C (polyamine N-acetyltransferase): SPAC9.02cdelta (deletion, cell growth assay) PMID:27188733
- SPOM_SPBC30B4.09 (uncharacterized protein): SPBC30B4.09delta (deletion, microscopy) PMID:30925937
- spp2 (DNA primase large subunit Spp2): spp2-9 (unknown, Not assayed or wild type, cell growth assay) PMID:11027257; spp2-8 (unknown, Not assayed or wild type, cell growth assay) PMID:11027257
- srk1 (MAPK-activated protein kinase Srk1): srk1delta (deletion, cell growth assay) PMID:15629716
- srs2 (UvrD subfamily ATP-dependent DNA helicase): srs2delta (deletion, cell growth assay) PMID:25795664
- swi1 (replication fork protection complex subunit Swi1): swi1delta (deletion, cell growth assay) PMID:15367656
- swi3 (replication fork protection complex subunit Swi3): swi3delta (deletion, cell growth assay) PMID:15367656
- tel2 (TTT co-chaperone complex LRR repeat subunit Tel2): tel2-S490A/T493A (amino_acid_mutation, Not assayed or wild type, cell growth assay) PMID:27935167
- tfx1 (translin family protein): tfx1delta (deletion, cell growth assay) PMID:18062930
- top1 (DNA topoisomerase I): top1-710 (unknown, Not assayed or wild type, cell growth assay) PMID:6090122; top1-1386 (unknown, Not assayed or wild type, cell growth assay) PMID:6090122
- top3 (DNA topoisomerase III): top3+ (wild_type, Overexpression, cell growth assay) PMID:12724426
- tsn1 (translin): tsn1delta (deletion, cell growth assay) PMID:18062930
- ubp12 (CSN-associated deubiquitinating enzyme Ubp12): ubp12-NES (fusion_or_chimera, Not assayed or wild type, cell growth assay) PMID:27151298
- ubp2 (ubiquitin hydrolase Ubp2): ubp2delta (deletion, cell growth assay) PMID:27151298
- vid21 (NuA4 histone acetyltransferase complex scaffold subunit Vid21/Eaf1): vid21+ (wild_type, Knockdown, cell growth assay) PMID:30992049
- wdr70 (WD repeat-containing protein): wdr70+ (wild_type, Overexpression, cell growth assay) PMID:27098497

Phenotype: normal growth during cellular response to UV
A cell population growth phenotype in which vegetative cells grow normally (i.e. indistinguishably from wild type) during a cellular response to ultraviolet light.
Identifier: FYPO:0000969
Synonyms: normal cell population growth during cellular response to ultraviolet light; normal cell population growth during cellular response to UV; normal vegetative cell population growth during cellular response to UV
Parent terms: is a normal vegetative cell population growth
